# Intramuscular hematoma

Organism: Homo sapiens
Source: Human Phenotype Ontology gene annotations

Blood clot formed within muscle tissue following leakage of blood into the tissue.

Genes with this phenotype in their diseases (8):
- F10 (coagulation factor X): congenital factor X deficiency (OMIM:227600); Congenital factor X deficiency (ORPHA:328, occasional)
- F13A1 (coagulation factor XIII A chain): Congenital factor XIII deficiency (ORPHA:331, frequent)
- F13B (coagulation factor XIII B chain): Congenital factor XIII deficiency (ORPHA:331, frequent)
- F2 (coagulation factor II, thrombin): Congenital factor II deficiency (ORPHA:325, occasional)
- F7 (coagulation factor VII): congenital factor VII deficiency (OMIM:227500)
- F8 (coagulation factor VIII): Moderate hemophilia A (ORPHA:169805, frequent); Severe hemophilia A (ORPHA:169802, occasional)
- SERPINE1 (serpin family E member 1): Congenital plasminogen activator inhibitor type 1 deficiency (ORPHA:465, very rare)
- SERPINF2 (serpin family F member 2): Congenital alpha2-antiplasmin deficiency (ORPHA:79, frequent)

Identifier: HP:0012233
Synonyms: IM hematoma; Intramuscular haematoma
Parent terms: is a Abnormal skeletal muscle morphology
